GO term: epithelial cell differentiation involved in salivary gland development
Species: Rattus norvegicus
Database: Gene Ontology annotations
Description: The process in which a relatively unspecialized cell acquire specialized structural and/or functional features of an epithelial cell of the salivary gland.
Identifier: GO:0060690
Parent terms: is a epithelial cell differentiation; is a cell differentiation involved in salivary gland development
Child terms with annotated genes: epithelial cell maturation involved in salivary gland development (1)
Aspect: biological process
Evidence codes: ISO sequence orthology

Genes annotated directly (1):
- Ctnnd1 (catenin delta 1): acts upstream of or within, ISO

Further genes annotated to more specific terms (1):
Xbp1
